GO term: synapse organization
Species: Homo sapiens
Database: Gene Ontology annotations
Description: A process that is carried out at the cellular level which results in the assembly, arrangement of constituent parts, or disassembly of a synapse, the junction between a neuron and a target (neuron, muscle, or secretory cell).
Identifier: GO:0050808
Synonyms: synapse organisation
Parent terms: is a cell junction organization
Child terms with annotated genes: synapse assembly (121); neuromuscular junction development (34); establishment of synaptic specificity at neuromuscular junction (2); synapse maturation (13); neurotransmitter-gated ion channel clustering (9); presynaptic membrane organization (10); synapse pruning (13); presynapse organization (30); postsynapse organization (105); maintenance of synapse structure (38); synaptic membrane adhesion (32); modification of synaptic structure (22); multiple spine synapse organization (1); presynaptic active zone organization (9)
Aspect: biological process
Evidence codes: IBA biological aspect of ancestor; IDA direct assay; IEA electronic annotation; IGI genetic interaction; IMP mutant phenotype; ISS sequence or structural similarity; NAS non-traceable author statement; TAS traceable author statement

Genes annotated directly (17):
- AGRN (agrin): involved in, TAS PMID:9652404; IEA
- APP (amyloid beta precursor protein): involved in, IGI with UniProtKB:P49582 (occurs in frontal cortex; happens during late adult stage; has input UniProtKB:P36544; occurs in hippocampal formation; happens during late adult stage) PMID:19587288; IGI with GRM5, PSEN1 (occurs in dentate gyrus of hippocampal formation) PMID:24012003
- C1QA (complement C1q A chain): involved in, ISS (occurs in hippocampal formation); IEA
- CHRNA7 (cholinergic receptor nicotinic alpha 7 subunit): involved in, ISS (occurs in frontal cortex; happens during late adult stage; occurs in hippocampal formation; happens during late adult stage); IEA
- CTNND2 (catenin delta 2): involved in, IMP PMID:25807484
- DRP2 (dystrophin related protein 2): involved in, IBA; IEA
- GRM5 (glutamate metabotropic receptor 5): involved in, ISS (occurs in dentate gyrus of hippocampal formation)
- L1CAM (L1 cell adhesion molecule): involved in, IDA PMID:24155914; IBA; IEA
- LRP4 (LDL receptor related protein 4): involved in, ISS; IBA; IEA
- MAPT (microtubule associated protein tau): involved in, IMP (occurs in hippocampal neuron) PMID:17270732
- NLGN3 (neuroligin 3): involved in, IMP PMID:15150161
- NLGN4X (neuroligin 4 X-linked): involved in, NAS PMID:11368788; IMP PMID:15150161
- PAK3 (p21 (RAC1) activated kinase 3): involved in, TAS PMID:19036346
- PSEN1 (presenilin 1): involved in, IGI with APP, GRM5 (occurs in dentate gyrus of hippocampal formation) PMID:24012003
- SLC6A1 (solute carrier family 6 member 1): acts upstream of, ISS (occurs in forebrain)
- SLC8A2 (solute carrier family 8 member A2): acts upstream of or within, ISS (occurs in CA1 field of hippocampus)
- SLC8A3 (solute carrier family 8 member A3): acts upstream of or within, ISS (occurs in CA1 field of hippocampus)

Genes annotated directly: involved in, ISS (6):
- NLGN2 (neuroligin 2)
- DVL1 (dishevelled segment polarity protein 1)
- ELFN1 (extracellular leucine rich repeat and fibronectin type III domain containing 1)
- PIN1 (peptidylprolyl cis/trans isomerase, NIMA-interacting 1)
- APBB2 (amyloid beta precursor protein binding family B member 2)
- WNT7B (Wnt family member 7B)

Genes annotated directly: involved in, IBA (23):
- CNTN2 (contactin 2)
- CNTN4 (contactin 4)
- CNTN6 (contactin 6)
- HMCN2 (hemicentin 2)
- MYOT (myotilin)
- NBEA (neurobeachin)
- PCDHGC4 (protocadherin gamma subfamily C, 4)
- PCDHGC5 (protocadherin gamma subfamily C, 5)
- PPFIA1 (PPFI scaffold protein A1)
- PPFIA2 (PPFI scaffold protein A2)
- PPFIA3 (PPFI scaffold protein A3)
- PPFIA4 (PPFI scaffold protein A4)
- PRRT1 (proline rich transmembrane protein 1)
- PTK7 (protein tyrosine kinase 7 (inactive))
- SHANK1 (SH3 and multiple ankyrin repeat domains 1)
- SHANK2 (SH3 and multiple ankyrin repeat domains 2)
- SHANK3 (SH3 and multiple ankyrin repeat domains 3)
- SNCA (synuclein alpha)
- SNCB (synuclein beta)
- SNCG (synuclein gamma)
- SYN1 (synapsin I)
- SYN2 (synapsin II)
- SYN3 (synapsin III)

Genes annotated directly: involved in, ISS; IEA (4):
SEMA3E, CBLN2, CBLN1, RAB39B

Genes annotated directly: involved in, IEA (9):
SLC1A1, TUBA1A, NRCAM, LMX1A, CHRD, SPTB, CD2AP, PTPRS, GPHN

Complexes and other annotated entities (1):
- Amyloid-beta protein 40 oligomeric complex: involved in, IGI with UniProtKB:P98086 (occurs in hippocampal formation) PMID:27033548

Further genes annotated to more specific terms (285):
DKK1, MAP1B, WNT7A, APPL1, PLXND1, POTEJ, SDK1, CNKSR2, F2R, CHRNB1, DIP2A, RAPSN, ARHGAP44, DAAM1, SDF4, PLXNA1, NPAS4, PFN2, RAF1, GABRA5, EPHB3, DNAJA3, GABRB3, DLG1, ADGRG1,
C5AR1, RELN, FZD1, CBLN3, DOCK10, PLXNA3, ARC, PTPRF, ERC1, ARF1, DLG4, MAP2K1, CTTN, ADGRL2, ADAM10, FGF13, ERBB3, PTEN, PGRMC1, GPM6A, GABRA3, CDH9, ZC4H2, PCDHB13, PCDHB4,
PDZRN3, ANK3, KY, RIMS3, CDK5, SEZ6L, MYCBP2, DLG2, PFN1, DBNL, CAP2, NEFL, ARF6, C1QC, FYN, ZNF365, STAU1, SEZ6L2, OPHN1, DLG3, ABI3, MAP2K4, GABRA4, EGFLAM, FZD5,
WASL, SRCIN1, CLSTN2, CDH10, GRIA1, LRRC4B, GABRE, LRRK2, TENM4, NEDD4, MTMR2, FARP1, DNM3, C1QB, PCDH17, WASF2, NRXN3, WASF1, CDH1, SRGAP2C, PCDHB14, PCDHB2, CRKL, CHRNA1, ADGRL3,
PRNP, SPTBN2, ERBB4, ITGA3, PCDHB5, HAPLN4, TENM2, ERC2, CX3CL1, NPTX1, CACNB2, CRK, C1QL2, SEZ6, PLS3, PCDHB6, DOK7, ITGAM, NTNG2, PRICKLE1, APOE, STK38, ACTB, BCAN, INA,
CX3CR1, WNT5A, SH3GL2, PCDHB10, IGSF21, CNTN5, DAG1, GABRG1, SKP1, TLN2, SPARCL1, SLITRK2, PCDHB11, EPHB1, RAP1B, DRD1, POTEE, DLG5, TANC2, DCTN1, SLITRK6, CAST, GPC4, MYH10, SHISA7,
PLXNA4, CFL1, TENM1, C3, POTEI, ARHGAP39, EFHC2, LRFN3, C1QL4, LNX1, NLGN1, SLITRK5, RYK, ADGRF1, BSN, RIMS1, FNTA, C1QL3, FBXO45, ACTL8, CASP3, IL1RAP, NOS1AP, NRXN2, NRXN1,
DLGAP3, FLRT3, PLXNB3, PALM, EPHA4, AKAP5, GRN, IGF1R, MUSK, RAC3, INSR, PLXNB1, GABRA2, LHFPL4, CDH6, ACTG1, PCLO, POTEKP, HIP1R, TMEM108, ZDHHC2, SLITRK3, ITPKA, EFNA5, CDC42,
PLXNB2, EZR, POTEF, ACTN2, CAP1, GABRA1, SPOCK2, RIMS2, CLASP2, SYNGAP1, CSMD2, LRFN5, GABRA6, CHD4, ZDHHC12, UTRN, LRFN4, LAMA5, CTNNA2, IL1RAPL1, PICK1, PLXNA2, EFNB2, DIXDC1, GIT1,
ACHE, ENAH, GRID2, NEDD4L, PCDHB9, LGI2, PCDHB16, LGMN, PCDHB3, TREM2, CNTNAP1, C1QTNF3, GABRB2, ITGB3, DRD2, BDNF, SYBU, DSCAM, ELFN2, CDH2, SDK2, ADD2, NEFH, CBLN4, NLGN4Y,
DLGAP4, EPHB2, NTNG1, MYO9A, RAB29, SRGAP2, GABRG3, XKR8, PTPRD, KIRREL3, CLSTN3, VSIG10, CADM1, GABPA, POU4F1, LRRC4, SORT1, SARM1, WASF3, ACTBL2, FILIP1, INSYN1, WNT3A, PPFIBP1, ACTN1,
SLITRK1, TENM3, PLXNC1, NRP1, GABRG2, DNER, PPFIBP2, REST, LRRC4C, C1QL1
